143B BONE
Homo sapiens, Enrichr library Cancer Cell Line Encyclopedia

Set type: genes highly expressed in a cancer cell line relative to other lines
Resource: https://portals.broadinstitute.org/ccle/home

Genes (49):
- ZFP57 (ZFP57 zinc finger protein)
- CLDN11 (claudin 11)
- LOC284561
- SF3B4 (splicing factor 3b subunit 4)
- GLIS1 (GLIS family zinc finger 1)
- LY6K (lymphocyte antigen 6 family member K)
- KRTAP4-8 (keratin associated protein 4-8)
- LOC100652787
- TBX15 (T-box transcription factor 15)
- SHISA3 (shisa family member 3)
- FOXR1 (forkhead box R1)
- HHIP (hedgehog interacting protein)
- WSCD1 (WSC domain sialate O sulfotransferase 1)
- NOX4 (NADPH oxidase 4)
- COL13A1 (collagen type XIII alpha 1 chain)
- WARS2 (tryptophanyl tRNA synthetase 2, mitochondrial)
- NOL6 (nucleolar protein 6)
- MYH3 (myosin heavy chain 3)
- ZFPM2 (zinc finger protein, FOG family member 2)
- KCNC4 (potassium voltage-gated channel subfamily C member 4)
- TIE1 (tyrosine kinase with immunoglobulin like and EGF like domains 1)
- DDX20 (DEAD-box helicase 20)
- MAP7D3 (MAP7 domain containing 3)
- KRTAP4-9 (keratin associated protein 4-9)
- MOCS1 (molybdenum cofactor synthesis 1)
- ARC (activity regulated cytoskeleton associated protein)
- NKX6-1 (NK6 homeobox 1)
- ESX1 (ESX homeobox 1)
- WDR77 (WD repeat domain 77)
- NXPH2 (neurexophilin 2)
- P2RY1 (purinergic receptor P2Y1)
- SUSD5 (sushi domain containing 5)
- KRTAP4-7 (keratin associated protein 4-7)
- ESM1 (endothelial cell specific molecule 1)
- MPP4 (MAGUK p55 scaffold protein 4)
- NAGS (N-acetylglutamate synthase)
- BCAS2 (BCAS2 pre-mRNA processing factor)
- IL10RA (interleukin 10 receptor subunit alpha)
- UBAP2L (ubiquitin associated protein 2 like)
- LINC00189 (long independently transcribed non-coding RNA 189)
- TCF24 (transcription factor 24)
- MGC12916 (uncharacterized protein MGC12916)
- GBX2 (gastrulation brain homeobox 2)
- KRTAP4-12 (keratin associated protein 4-12)
- EIF3J (eukaryotic translation initiation factor 3 subunit J)
- RTP3 (receptor transporter protein 3)
- TMEM88 (transmembrane protein 88)
- COLCA1 (colorectal cancer associated 1)
- TRMT61A (tRNA methyltransferase 61A)
